GSK1379735A
Homo sapiens, Probes & Drugs

Targets (17):
- TNK2 (tyrosine kinase non receptor 2): inhibitor; biochemical pActivity 6.32
- PIK3CB (phosphatidylinositol-4,5-bisphosphate 3-kinase catalytic subunit beta): inhibitor; biochemical pActivity 6.04
- ERCC2 (ERCC excision repair 2, TFIIH core complex helicase subunit): inhibitor; biochemical pActivity 6.19
- PRKAA1 (protein kinase AMP-activated catalytic subunit alpha 1): inhibitor; biochemical pActivity 5.85
- EPHB4 (EPH receptor B4): inhibitor; biochemical pActivity 6.07
- EPHB2 (EPH receptor B2): inhibitor; biochemical pActivity 5.99
- EPHA4 (EPH receptor A4): inhibitor; biochemical pActivity 5.85
- TNK1 (tyrosine kinase non receptor 1): inhibitor; biochemical pActivity 6.37
- FER (FER tyrosine kinase): inhibitor; biochemical pActivity 6.14
- GAK (cyclin G associated kinase): inhibitor; biochemical pActivity 6.07
- CDK7 (cyclin dependent kinase 7): inhibitor; biochemical pActivity 6.14
- EPHA5 (EPH receptor A5): inhibitor; biochemical pActivity 5.8
- PTK2B (protein tyrosine kinase 2 beta): inhibitor; biochemical pActivity 5.97
- GSK3A (glycogen synthase kinase 3 alpha): inhibitor; biochemical pActivity 5.84
- PRKAG2 (protein kinase AMP-activated non-catalytic subunit gamma 2): inhibitor; biochemical pActivity 5.87
- PTK2 (protein tyrosine kinase 2): inhibitor; biochemical pActivity 5.98
- RPS6KA6 (ribosomal protein S6 kinase A6): inhibitor; biochemical pActivity 6.02
